# apical junction assembly (GO:0043297)

Organism: Homo sapiens
Source: miEAA, GO Annotations indirect mature

microRNAs (236):
hsa-miR-26a-1-3p, hsa-miR-591, hsa-miR-577, hsa-miR-202-5p, hsa-miR-6769b-3p, hsa-miR-7973, hsa-miR-6499-3p, hsa-miR-4779, hsa-miR-375-3p, hsa-miR-4756-5p, hsa-miR-548am-3p, hsa-miR-7110-3p, hsa-miR-4529-5p, hsa-miR-6504-3p, hsa-miR-548ah-5p, hsa-miR-6808-3p, hsa-miR-1226-3p, hsa-miR-6800-3p, hsa-miR-6780b-5p, hsa-miR-320c, hsa-let-7e-5p, hsa-miR-101-3p, hsa-miR-221-3p, hsa-miR-744-5p, hsa-miR-2278,
hsa-miR-4520-2-3p, hsa-miR-302b-3p, hsa-let-7d-5p, hsa-miR-331-5p, hsa-miR-501-5p, hsa-miR-16-5p, hsa-miR-6722-3p, hsa-miR-4271, hsa-miR-6810-5p, hsa-miR-15b-5p, hsa-miR-548j-3p, hsa-miR-548d-3p, hsa-miR-5692a, hsa-miR-548z, hsa-miR-3183, hsa-miR-296-3p, hsa-miR-6508-3p, hsa-miR-125b-5p, hsa-miR-1321, hsa-miR-483-3p, hsa-miR-3650, hsa-miR-6509-5p, hsa-miR-6857-5p, hsa-miR-6778-5p, hsa-miR-4741,
hsa-miR-548ac, hsa-miR-20b-5p, hsa-miR-4441, hsa-miR-615-3p, hsa-miR-3187-3p, hsa-miR-200b-5p, hsa-miR-6811-5p, hsa-miR-4795-5p, hsa-miR-548x-3p, hsa-miR-4789-5p, hsa-miR-20a-5p, hsa-miR-146b-5p, hsa-miR-122-5p, hsa-miR-4747-5p, hsa-miR-302c-3p, hsa-miR-4723-3p, hsa-miR-5583-3p, hsa-miR-195-5p, hsa-miR-504-5p, hsa-miR-26a-2-3p, hsa-miR-512-3p, hsa-miR-3925-5p, hsa-miR-3646, hsa-miR-320a-3p, hsa-miR-133a-5p,
hsa-miR-4270, hsa-miR-597-5p, hsa-miR-3124-3p, hsa-miR-4725-5p, hsa-miR-4739, hsa-miR-106b-5p, hsa-miR-93-5p, hsa-miR-4264, hsa-miR-1304-3p, hsa-miR-3074-5p, hsa-miR-3616-5p, hsa-let-7i-5p, hsa-miR-2467-3p, hsa-miR-3121-5p, hsa-miR-6511b-5p, hsa-miR-6733-3p, hsa-miR-138-5p, hsa-miR-3123, hsa-miR-573, hsa-miR-3974, hsa-miR-519d-3p, hsa-miR-7978, hsa-miR-17-5p, hsa-miR-185-5p, hsa-miR-3936,
hsa-miR-6768-3p, hsa-miR-6132, hsa-miR-493-5p, hsa-miR-4753-5p, hsa-miR-548h-3p, hsa-miR-4640-5p, hsa-miR-4458, hsa-miR-337-3p, hsa-miR-6769a-5p, hsa-miR-2054, hsa-miR-4446-3p, hsa-miR-3613-3p, hsa-miR-19b-3p, hsa-miR-3678-3p, hsa-miR-302d-3p, hsa-miR-5590-3p, hsa-miR-222-3p, hsa-miR-6754-5p, hsa-miR-5196-5p, hsa-miR-7152-5p, hsa-miR-6845-5p, hsa-miR-4721, hsa-miR-3609, hsa-miR-128-1-5p, hsa-miR-34a-5p,
hsa-miR-548ah-3p, hsa-miR-5680, hsa-miR-654-5p, hsa-miR-1909-3p, hsa-miR-98-5p, hsa-miR-92a-2-5p, hsa-miR-661, hsa-miR-3178, hsa-let-7c-3p, hsa-miR-541-3p, hsa-miR-4687-3p, hsa-miR-16-1-3p, hsa-miR-1914-5p, hsa-miR-4500, hsa-miR-764, hsa-miR-4675, hsa-miR-4260, hsa-miR-3976, hsa-miR-559, hsa-miR-142-5p, hsa-miR-6763-5p, hsa-miR-607, hsa-miR-1-3p, hsa-miR-146a-5p, hsa-miR-340-5p,
hsa-miR-548ae-3p, hsa-miR-15a-5p, hsa-miR-106a-5p, hsa-miR-4520-3p, hsa-miR-372-3p, hsa-miR-4725-3p, hsa-let-7a-5p, hsa-miR-6818-5p, hsa-let-7f-5p, hsa-miR-4456, hsa-miR-4700-3p, hsa-miR-520c-3p, hsa-miR-196a-5p, hsa-miR-539-5p, hsa-miR-455-3p, hsa-miR-6816-3p, hsa-miR-155-5p, hsa-miR-490-3p, hsa-miR-6867-5p, hsa-miR-4519, hsa-miR-548aj-3p, hsa-miR-548aq-3p, hsa-miR-5582-3p, hsa-miR-6131, hsa-miR-218-5p,
hsa-miR-656-5p, hsa-miR-4677-3p, hsa-miR-4726-5p, hsa-let-7c-5p, hsa-miR-31-5p, hsa-miR-520e-3p, hsa-miR-130b-5p, hsa-miR-7151-3p, hsa-miR-483-5p, hsa-miR-302e, hsa-miR-6768-5p, hsa-miR-6807-5p, hsa-miR-320b, hsa-miR-4517, hsa-miR-592, hsa-miR-4672, hsa-miR-504-3p, hsa-miR-1227-5p, hsa-miR-5572, hsa-miR-1284, hsa-miR-6847-5p, hsa-miR-31-3p, hsa-miR-548bb-3p, hsa-miR-8065, hsa-miR-4797-3p,
hsa-let-7b-5p, hsa-miR-520b-3p, hsa-miR-133b, hsa-miR-6762-5p, hsa-miR-6881-5p, hsa-miR-520a-3p, hsa-miR-1252-3p, hsa-miR-302a-3p, hsa-miR-3121-3p, hsa-miR-200c-3p, hsa-miR-526b-3p, hsa-miR-3150a-3p, hsa-miR-520d-3p, hsa-miR-128-2-5p, hsa-miR-769-3p, hsa-miR-6836-5p, hsa-miR-6877-5p, hsa-miR-493-3p, hsa-miR-877-3p, hsa-miR-450a-2-3p, hsa-miR-19a-3p, hsa-miR-4722-5p, hsa-miR-568, hsa-miR-1233-5p, hsa-let-7g-5p,
hsa-miR-4796-3p, hsa-miR-125a-3p, hsa-miR-200b-3p, hsa-miR-7109-3p, hsa-miR-6769b-5p, hsa-miR-373-3p, hsa-miR-92a-3p, hsa-miR-124-3p, hsa-miR-3934-5p, hsa-miR-6799-5p, hsa-miR-2110
